Structure: RICR
Species: Caenorhabditis elegans
Database: WormBase anatomy annotations
Description: Ring interneuron
Identifier: WBbt:0003940
Parent terms: is a lateral ganglion right neuron; is a head neuron; is a RIC

Genes expressed here (44):
- tbh-1 (Tyramine beta-hydroxylase): WBPaper00025096; WBPaper00028562; WBPaper00062153 | enriched, WBPaper00061340
- ser-6 (G-protein coupled receptors family 1 profile domain-containing protein): WBPaper00044729
- cat-1 (Major facilitator superfamily (MFS) profile domain-containing protein): WBPaper00003348
- che-7 (Innexin): WBPaper00034741
- cylc-2 (Lipoprotein): WBPaper00035424
- ncr-1 (NPC intracellular cholesterol transporter 1 homolog 1): WBPaper00024550
- crtc-1 (CREB-regulated transcription coactivator 1 homolog): WBPaper00046499
- gpa-11 (Guanine nucleotide-binding protein alpha-11 subunit): uncertain, WBPaper00060815
- flp-22 (SPSAKWMRF-amide 3): WBPaper00024197
- mod-1 (Serotonin-gated chloride channel mod-1): WBPaper00040967 | enriched, WBPaper00061340
- top-1 (DNA topoisomerase 1): WBPaper00040927
- mgl-3 (G-protein coupled receptors family 3 profile domain-containing protein): WBPaper00032082; WBPaper00060815
- dop-3 (Dopamine receptor 3): WBPaper00034731 | enriched, WBPaper00061340
- rig-1 (neuRonal IGCAM): WBPaper00033047
- exc-7 (RRM domain-containing protein): WBPaper00058767 | enriched, WBPaper00061340
- glr-5 (GLutamate Receptor family (AMPA)): WBPaper00004567 | enriched, WBPaper00061340
- unc-9 (Innexin;Innexin unc-9): WBPaper00034741
- ser-2 (G-protein coupled receptors family 1 profile domain-containing protein;Tyramine receptor Ser-2): WBPaper00006180; WBPaper00024620
- rig-5 (Ig-like domain-containing protein): uncertain, WBPaper00033047
- lgc-56 (Ligand-Gated ion Channel;Ligand-gated ion channel 50): WBPaper00060815
- lin-11 (Protein lin-11): WBPaper00050810; WBPaper00003025; WBPaper00004906; 2 more | enriched, WBPaper00061340
- glr-4 (GLutamate Receptor family (AMPA)): WBPaper00060815
- ntc-1 (Nematocin): WBPaper00041684
- ntr-1 (G-protein coupled receptors family 1 profile domain-containing protein;Nematocin receptor 1): WBPaper00041684
- nlp-57 (Neuropeptide-Like Protein): WBPaper00035424 | enriched, WBPaper00061340
- flp-7 (TPMQRSSMVRF-amide 2): WBPaper00024197; WBPaper00060815
- hlh-2 (Helix-loop-helix protein hlh-2): WBPaper00002826 | enriched, WBPaper00061340
- fax-1 (Nuclear hormone receptor family member fax-1): WBPaper00003941; WBPaper00026828 | enriched, WBPaper00061340
- nlp-7 (Neuropeptide-like protein 7): WBPaper00035424
- ceh-48 (One cut domain family member): WBPaper00060123 | enriched, WBPaper00061340
- dkf-2 (Serine/threonine-protein kinase dkf-2): WBPaper00035080
- unc-7 (Innexin;Innexin unc-7): WBPaper00034741
- mbr-1 (Mblk-1-related factor 1): WBPaper00026753; WBPaper00060815 | enriched, WBPaper00061340
- syg-2 (Nephrin;Synaptogenesis protein syg-2): uncertain, WBPaper00033047
- tdc-1 (Tyrosine decarboxylase): WBPaper00025096; WBPaper00046333 | enriched, WBPaper00061340
- flp-32 (FMRF-Like Peptide): WBPaper00060815 | enriched, WBPaper00061340
- inx-19 (Innexin-19): WBPaper00029404; WBPaper00041675 | enriched, WBPaper00061340
- wrk-1 (Ig-like domain-containing protein): WBPaper00033047
- lin-41 (Protein lin-41): WBPaper00061922
- madd-4 (Protein madd-4): WBPaper00040335 | enriched, WBPaper00061340
- ser-1 (G-protein coupled receptors family 1 profile domain-containing protein): WBPaper00029300
- unc-62 (Homeobox protein unc-62): WBPaper00060123 | enriched, WBPaper00061340
- rig-6 (Contactin rig-6): WBPaper00033047
- cam-1 (Tyrosine-protein kinase receptor cam-1): WBPaper00003851

Genes expressed here: WBPaper00060123 (14):
ceh-88 ceh-18 ceh-89 ceh-39 ceh-82 ceh-30 ceh-38 ceh-21 ceh-44 ceh-58 ceh-74 ceh-41 ceh-100 zag-1

Genes expressed here: enriched, WBPaper00061340 (283):
ace-3, acr-3, aex-6, aps-2, apt-9, aptf-4, atf-2, B0035.15, B0222.10, B0222.15, B0250.5, bkip-1, C01H6.3, C04A11.1, C05D11.13, C06E7.2, C08B6.10, C10E2.5, C11E4.8, C14A11.5, C14A11.6, C16D9.6, C17H12.5, C18H9.5, C29H12.6,
C33F10.8, C35C5.10, C38C5.1, cab-1, cal-8, cank-26, ccr-4, cdh-8, cec-7, ceh-16, ceh-62, cep-1, che-10, cka-2, cla-1, clec-264, cls-3, col-38, col-61, cox-5B, cpsf-1, crn-7, D1046.16, D2007.2, dbn-1,
dhs-2, dig-1, dma-1, dmsr-7, dmsr-8, dot-1.5, drn-1, eat-4, efl-3, efn-2, egl-21, endu-2, enu-3.2, enu-3.3, enu-3.4, enu-3.5, enu-3.6, ergi-2, eva-1, F09E10.7, F10C2.3, F15G9.1, F16G10.14, F19B10.13, F20D6.8,
F21C10.3, F21D9.1, F23C8.3, F23H11.2, F25E5.9, F25F8.1, F26F4.2, F28B3.6, F28E10.1, F32B5.2, F32B5.3, F32D1.3, F32D8.15, F32E10.5, F35D11.3, F36H1.11, F38E11.9, F46B6.2, F46G11.4, F52C12.6, F52F12.9, F54C9.3, F54G2.1, F55D10.4, F55H2.5,
F58A3.4, F58H1.5, F59E12.15, fbxa-167, fbxa-182, fbxb-33, fbxb-88, fbxc-44, fbxl-5, flp-5, fmi-1, frpr-3, glt-4, gly-4, gnrr-4, gpa-2, gpr-158, grd-2, gst-24, gtnt-56, H03A11.2, H13N06.7, H39E23.2, haps-1, her-1,
him-1, his-17, his-37, hlh-10, hlh-13, hlh-14, hrg-5, hsp-16.48, ida-1, ist-1, jip-1, jkk-1, jnk-1, K01A2.10, K01C8.2, K01F9.2, K05C4.10, K09E3.7, K09F6.13, kap-1, kcc-2, kcnl-2, klp-4, kpc-1, kvs-1,
lact-5, lad-2, lat-1, lgc-38, lgc-43, lgc-53, lin-1, lin-2, lin-33, lntl-1, lron-3, M05B5.3, M106.2, M60.7, M7.8, mab-20, max-1, mel-28, mex-1, mfsd-6, mrrf-1, nhr-142, nhr-193, nhr-78, nlf-1,
nlp-48, nlp-64, nlp-81, nlp-9, nmtn-1, npr-8, nssp-16, nssp-33, nssp-39, nssp-64, nssp-65, nssp-84, nssp-91, paf-2, pfn-1, plag-15, pmp-3, ptl-1, ptp-3, ptrg-1, R05H5.4, R12B2.8, rab-19, rab-37, rabi-1,
rgs-9, ric-19, sdz-21, sipa-1, slc-17.2, slo-2, soem-1, srd-33, srxa-10, stg-1, str-166, syd-1, syd-9, T01C1.4, T02H6.5, T04F8.3, T05B11.7, T05B9.1, T06F4.1, T07C4.3, T08B2.4, T09A5.14, T09B9.1, T10B11.8, T10B5.4,
T11F9.7, T16H12.2, T19D12.4, T20F5.8, T22F7.4, T27E4.1, T28F12.1, tbc-16, tbc-7, tbca-1, tbx-33, tes-1, tra-4, trh-1, trpp-9, tsp-20, tsp-7, txt-10, tyra-2, ubh-2, unc-1, unc-104, unc-16, unc-24, unc-41,
unc-53, unc-76, unc-80, W02C12.2, W05B10.4, Y106G6G.2, Y106G6G.4, Y106G6H.8, Y116F11A.6, Y17G9B.2, Y18H1A.18, Y25C1A.13, Y50D4B.1, Y50D4B.4, Y54E10BL.3, Y54G2A.26, Y54G9A.5, Y57G11C.5, Y60C6A.1, Y62H9A.13, Y67A10A.7, Y72A10A.1, Y73F8A.5, Y77E11A.16, Y95B8A.6,
ZC13.10, ZC196.8, ZC239.21, ZC581.3, ZK418.11, ZK792.4, ZK899.1, zmp-5
